# chemical synaptic transmission (GO:0007268)

Organism: Caenorhabditis elegans
Source: WormEnrichr library Coexpression Predicted GO Biological Process 2018
Set type: genes predicted for the term from their co-expression with genes already linked to it

Genes (200):
aat-5, abts-3, acr-12, acr-19, acr-2, acy-1, acy-2, aex-3, aex-6, amt-3, avr-14, bug-1, cab-1, cal-4, camt-1, cat-1, ccb-1, cdka-1, cdkl-1, ceh-24, cha-1, che-12, cho-1, cka-2, ckk-1,
ckr-2, clip-1, cmk-1, cpna-4, cpna-5, cwp-5, daf-37, daf-5, dgk-1, dop-1, dop-2, dop-3, dop-5, dyn-1, eat-4, egl-2, egl-21, egl-3, egl-36, egl-47, egl-8, F10E7.9, F21D12.3, F54C9.7, flp-1,
flp-12, flp-18, flp-7, flp-9, frm-3, gar-1, gar-2, gbb-1, gbb-2, gcy-15, gcy-32, gcy-8, glc-3, glr-1, glr-3, glr-5, gnrr-4, gpa-14, gpa-2, gpa-3, gpa-7, gpcp-1, hif-1, ida-1, inpp-1,
irk-1, jnk-1, jph-1, K09E9.4, kcc-2, kcnl-2, kin-1, kin-2, kin-29, klu-1, klu-2, kvs-1, lad-2, lgc-30, lgc-38, lgc-39, lgc-4, lgc-41, lgc-46, lgc-56, lgc-57, lgc-58, lim-4, lite-1, lron-14,
M03C11.1, madd-4, marc-5, mec-1, mec-17, mec-18, mec-2, mec-4, mec-7, mec-9, mgl-2, mgl-3, mod-1, nca-2, ncx-4, nlp-1, nlp-14, nmr-1, npr-16, npr-18, npr-27, npr-28, npr-3, olrn-1, pde-1,
pde-3, pde-4, pdfr-1, plc-1, ptl-1, ptp-3, qui-1, rab-3, rab-37, rbf-1, rga-6, rgs-3, rimb-1, sad-1, sbt-1, scd-2, ser-2, ser-7, slo-1, slo-2, snet-1, sng-1, snn-1, snt-1, snt-3,
snt-4, snt-7, sol-1, sta-1, sulp-1, syd-1, tag-180, tax-6, tbc-16, tbc-18, tbc-8, tig-2, tmc-1, tom-1, tpa-1, trk-1, trp-1, trp-2, twk-17, twk-29, twk-43, twnk-1, tyra-2, tyra-3, ubc-17,
ubc-21, unc-10, unc-103, unc-104, unc-13, unc-14, unc-17, unc-18, unc-2, unc-25, unc-31, unc-36, unc-41, unc-43, unc-47, unc-49, unc-58, unc-64, unc-7, unc-73, unc-77, unc-79, unc-8, unc-80, unc-9
